Organism: Rattus norvegicus
Source: miEAA, GO Annotations indirect mature

microRNAs (1):
- rno-miR-21-3p

microRNA set: retrograde trans-synaptic signaling by trans-synaptic protein complex (GO:0098942)
